protein binding (part 59 of 61)
Homo sapiens, Gene Ontology annotations

Binding to a protein.

Identifier: GO:0005515
Synonyms: protein amino acid binding
Parent terms: is a binding
Child terms with annotated genes: SNARE binding (98); opsonin binding (21); complement binding (25); farnesylated protein binding (1); G-protein alpha-subunit binding (31); fibronectin binding (29); p53 binding (71); opsin binding (5); dystroglycan binding (12); signaling receptor binding (1356); calmodulin binding (123); lamin binding (17); profilin binding (12); beta-catenin binding (105); cytoskeletal protein binding (962); transcription factor binding (592); Wnt-protein binding (31); growth factor binding (128); enzyme binding (2112); protein domain specific binding (603); cytokine binding (142); clathrin binding (47); cyclin binding (32); hemoglobin binding (9); GTP-dependent protein binding (24); beta-2-microglobulin binding (11); kininogen binding (2); heat shock protein binding (133); translation initiation factor binding (33); G-protein beta-subunit binding (24); G-protein gamma-subunit binding (2); haptoglobin binding (2); ubiquitin-like protein binding (112); copper-dependent protein binding (2); GTPase activating protein binding (12); apolipoprotein binding (18); very-low-density lipoprotein particle binding (5); inhibin binding (4); nodal binding (6); co-receptor binding (13); histone binding (172); identical protein binding (2226); X11-like protein binding (1); ATP-dependent protein binding (7); SMC family protein binding (1); laminin binding (25); proteoglycan binding (40); angiostatin binding (4); phosphatidylinositol 3-kinase binding (27); insulin binding (5); insulin receptor substrate binding (13); transmembrane transporter binding (148); S100 protein binding (14); alpha-catenin binding (11); gamma-catenin binding (12); dynein light chain binding (9); dynein heavy chain binding (14); dynein intermediate chain binding (37); TRAIL binding (5); SMAD binding (79)
Aspect: molecular function
Further genes annotated only to more specific terms: 1014
Evidence codes: IDA direct assay; IMP mutant phenotype; IPI physical interaction; ISS sequence or structural similarity; TAS traceable author statement

Genes annotated directly, continued:
- ALG10 (ALG10 alpha-1,2-glucosyltransferase): enables, IPI with CD79A PMID:32296183; IPI with FBLN1 PMID:32296183; IPI with SHISAL1 PMID:32296183; IPI with SERP2 PMID:32296183; 2 more
- CYP2S1: enables, IPI with ADAMTSL4 PMID:25416956; IPI with KRTAP10-8 PMID:32296183
- BCAP29: enables, IPI with CALCOCO2 PMID:28514442; IPI with BCAP31 (occurs in nucleus) PMID:30021884; IPI with BCAP31 (occurs in nucleus) PMID:33961781; IPI with CALCOCO2 PMID:33961781; 1 more
- NFATC3: enables, IPI with RAF1 (occurs in nucleus) PMID:24330068; IPI with SUFU PMID:28514442; IPI with SUFU PMID:33961781
- DMAP1: enables, IPI with URI1 PMID:15367675; IPI with MORF4L1 PMID:28514442; IPI with PFDN1 PMID:32296183; IPI with HSF2BP PMID:32296183; 25 more
- FRMPD4: enables, IPI with DLG4 PMID:19118189; IPI with DLG1 PMID:19118189; IPI with ARHGEF7 PMID:19118189; IPI with DLG2 PMID:19118189; 64 more
- CCN3: enables, IPI with UniProtKB:P08050 PMID:15181016; IPI with UniProtKB:P08050 PMID:15213231; IPI with HOXA1 PMID:21653829; IPI with FRS3 PMID:32296183; 16 more
- MORC4: enables, IPI with STAT3 PMID:21988832
- ANXA4: enables, IPI with TINF2 PMID:21044950; IPI with PADI4 PMID:25416956; IPI with PADI4 PMID:32296183; IPI with DNALI1 PMID:32814053; 10 more
- PTPN21: enables, IPI with UniProtKB:O08715-5 PMID:15143158; IPI with SRC PMID:15143158; IPI with VPS26C PMID:32296183; IPI with BAG3 PMID:32296183; 19 more
- CELA2A: enables, IPI with SERPINA1 PMID:31358993
- CSRNP1: enables, IPI with PPP1CA PMID:22321011; IPI with AQP1 PMID:25416956; IPI with PPP1CC PMID:25416956; IPI with PPP1CA PMID:25416956; 14 more
- ASPNAT: enables, IPI with KIAA0232 PMID:28514442; IPI with PEX19 PMID:32296183; IPI with KIAA0232 PMID:33961781
- EXTL1: enables, IPI with CLDN9 PMID:32296183; IPI with FNDC9 PMID:32296183; IPI with TMEM237 PMID:32296183; IPI with TMEM14B PMID:32296183; 1 more
- YOD1: enables, IPI with VCP PMID:19818707; IPI with FAF2 PMID:19818707; IPI with DERL1 PMID:19818707; IPI with VCP, UBXN6, PLAA PMID:27753622; 22 more
- ARMC12: enables, IPI with RBBP4 PMID:30026490; IPI with SUZ12 PMID:30026490; IPI with EZH2 PMID:30026490; IPI with TTPA PMID:32296183; 6 more
- SIRPB1: enables, IPI with TYROBP PMID:10940905; IPI with DAB1 PMID:25416956; IPI with MEOX2 PMID:25416956; IPI with RBPMS PMID:25416956; 3 more
- PML (PML nuclear body scaffold): enables, IPI with HHEX PMID:10597310; IPI with UniProtKB:P45481 PMID:10610177; IPI with UniProtKB:Q64127 PMID:10610177; IPI with DAXX (occurs in nucleus) PMID:10669754; 83 more
- POU6F2: enables, IPI with UniProtKB:A2RRC6 PMID:32296183; IPI with GOLGA6L9 PMID:32296183; IPI with EIF3F PMID:32296183; IPI with BHLHE40 PMID:32296183; 134 more
- RPS18: enables, IPI with CSNK2A1 PMID:22113938; IPI with PHF6 PMID:22720776; IPI with LRRK2 PMID:24725412; IPI with LRRK2 PMID:31046837; 1 more
- S100A2: enables, IPI with UniProtKB:P26882 PMID:20188096; IPI with FKBP4 PMID:20188096; IPI with TP53 PMID:20591429; IPI with MDM2 PMID:20591429; 17 more
- MYCL: enables, IPI with CCNK PMID:32296183; IPI with PRKAA2 PMID:32296183; IPI with OTUD6A PMID:32296183; IPI with CATSPER1 PMID:32296183
- IGFBPL1: enables, IPI with DCC PMID:32822567
- VCP: enables, IPI with PTPN3 PMID:10364224; IPI with BRCA1 PMID:10855792; IPI with YWHAZ PMID:15161933; IPI with SELENOS PMID:15215856; 202 more
- RIPPLY3: enables, IPI with TBX1 PMID:30241482; IPI with PSMB1 PMID:32296183; IPI with INCA1 PMID:32296183; IPI with TRAF2 PMID:32296183; 7 more
- SMAD3: enables, IPI with UniProtKB:Q9WVQ1 PMID:10681527; IPI with MEN1 PMID:11274402; IPI with SNW1 PMID:11278756; IPI with DAB2 PMID:11387212; 128 more
- RUFY2: enables, IPI with RAB33A PMID:32296183; IPI with RAB33B PMID:32296183
- TBC1D23 (TBC1 domain family member 23): enables, IPI with WDR62 PMID:25416956; IPI with KRTAP10-8 PMID:25416956; IPI with KRTAP10-9 PMID:25416956; IPI with CAGE1 PMID:25416956; 7 more
- TRIP6: enables, IPI with PDLIM4 PMID:10826496; IPI with PTPN13 PMID:10826496; IPI with BCAR1 PMID:11782456; IPI with UniProtKB:Q6P5Z4 PMID:11782456; 178 more
- HSPA6: enables, IPI with TERF1 PMID:21044950; IPI with AHCYL1 PMID:32296183; IPI with BAG4 PMID:32296183; IPI with FLNA PMID:32296183; 7 more
- SPON1: enables, IPI with APP PMID:14983046; IPI with CYSRT1 PMID:32296183; IPI with UniProtKB:Q6FHY5 PMID:32296183; IPI with MDFI PMID:32296183
- MAGEA8: enables, IPI with MAGEB4 PMID:25416956; IPI with LMO2 PMID:25416956; IPI with GCA PMID:25416956; IPI with PKD2 PMID:25416956; 18 more
- SEMA4B: enables, IPI with UniProtKB:P0DTD8 PMID:33845483; IPI with UniProtKB:P0DTD8 PMID:34232536; IPI with UniProtKB:P0DTD8 PMID:36217030
- CAPNS2: enables, IPI with PPIC PMID:32296183; IPI with RIN1 PMID:32296183; IPI with ARMC10 PMID:32296183; IPI with PRPF31 PMID:32296183; 3 more
- PTBP2: enables, IPI with RBM10 PMID:26871637; IPI with SNRPA PMID:32296183; IPI with MATR3 PMID:32296183; IPI with RBPMS2 PMID:32296183; 2 more
- GALNT4 (polypeptide N-acetylgalactosaminyltransferase 4): enables, IPI with APOF PMID:28514442; IPI with HTT PMID:32814053; IPI with APOF PMID:33961781
- SEC11A: enables, IPI with BCHE PMID:32296183; IPI with UniProtKB:Q08AM2 PMID:32296183; IPI with SPCS3 PMID:33961781; IPI with SPCS3 PMID:34388369; 2 more
- COQ9: enables, IPI with COQ7 PMID:25339443; IPI with COQ5 PMID:27499296; IPI with COQ8A PMID:27499296; IPI with ACSF2 PMID:27499296; 30 more
- HMBOX1: enables, IPI with DKC1 (part of telomerase activity; part of telomere maintenance via telomerase) PMID:23685356; IPI with DKC1 (occurs in nucleus) PMID:23685356; IPI with XRCC6 PMID:23685356; IPI with XRCC6 (occurs in nucleus) PMID:23685356; 121 more
- ZNF280D (zinc finger protein 280D): enables, IPI with CBX5 PMID:32296183; IPI with CBX3 PMID:32296183
- HENMT1: enables, IPI with UniProtKB:P14079 PMID:22458338; IPI with TRAF2 PMID:25416956; IPI with INCA1 PMID:32296183; IPI with CCDC74B PMID:32296183
- FTCD: enables, IPI with KASH5 PMID:25416956; IPI with MED4 PMID:25416956; IPI with UniProtKB:G5E9W6 PMID:32296183; IPI with HGS PMID:32296183; 2 more
- KDM5B: enables, IPI with FOXG1 PMID:12657635; IPI with PAX9 PMID:12657635; IPI with CTCF PMID:24937458
- CR1L: enables, IPI with CD5L PMID:25284781; IPI with DDHD1 PMID:32296183
- MOBP: enables, IPI with KRTAP10-5 PMID:25416956; IPI with KRTAP10-7 PMID:25416956; IPI with KRTAP10-9 PMID:25416956; IPI with KRTAP10-8 PMID:26871637; 13 more
- API5: enables, IPI with ACIN1 PMID:19387494; IPI with DDX39B (occurs in nucleus) PMID:30021884; IPI with BICDL2 PMID:32296183; IPI with NDUFV2 PMID:32814053; 2 more
- KLHL24: enables, IPI with KRT14 PMID:27798626; IPI with KLHL12 PMID:30190310; IPI with NCK2 PMID:32296183; IPI with KLHL12 PMID:32296183; 2 more
- SH2D1B: enables, IPI with CD84 PMID:12928397; IPI with SLAMF6 PMID:16920955; IPI with CD84 PMID:23322602; IPI with SLAMF6 PMID:23346089; 23 more
- PSME4: enables, IPI with PSMC6 PMID:18845680; IPI with CALCOCO2 PMID:25416956; IPI with NUTM1 PMID:25416956; IPI with PSMC6 PMID:35271311
- FAM185A: enables, IPI with HGS PMID:32296183
- STX3: enables, IPI with ZFYVE9 (occurs in early endosome; occurs in cytoplasmic vesicle) PMID:17693260; IPI with STXBP2 PMID:18588921; IPI with STX4 PMID:25416956; IPI with NAPB PMID:25416956; 49 more
- BDNF: enables, IPI with NTF4 PMID:10631974; IPI with NTF4 PMID:25241761; IPI with NTF4 PMID:29997244; IPI with FAM209A PMID:32296183; 50 more
- RDH12: enables, IPI with UBC PMID:20006610; IPI with RBPMS PMID:25416956; IPI with RBPMS PMID:25910212; IPI with PLEKHA7 PMID:32296183
- PI4KA: enables, IPI with CD81 PMID:14676841; IPI with UniProtKB:P27958-PRO_0000037576 PMID:15607035; IPI with UniProtKB:Q99IB8-PRO_0000045602 (occurs in host cell perinuclear region of cytoplasm; occurs in host cell cytoplasm) PMID:21238945; IPI with UniProtKB:P27958-PRO_0000037576 PMID:21297162; 5 more
- SIPA1L2: enables, IPI with UniProtKB:P03126 PMID:22810586; IPI with AP3M1 PMID:25416956; IPI with DDX6 PMID:27107012; IPI with DDX6 PMID:32296183; 9 more
- PPP1R3D (protein phosphatase 1 regulatory subunit 3D): enables, IPI with PPP1CA PMID:22321011; IPI with PPP1CA PMID:28330616; IPI with PPP1CA PMID:28514442; IPI with YWHAZ PMID:32296183; 1 more
- KLHL3: enables, IPI with SLC12A3 PMID:22406640; IPI with WNK4 PMID:23453970; IPI with WNK4 PMID:23576762; IPI with CUL3 PMID:23665031; 18 more
- PIAS3: enables, IPI with GFI1 PMID:11060035; IPI with ZFHX3 PMID:14715251; IPI with CBS PMID:17087506; IPI with MTA1 PMID:21965678; 8 more
- IGFBP4: enables, IPI with IGF1 PMID:15642270; IPI with IGF1 PMID:16924115; IPI with IGF2 PMID:31467278; IPI with UniProtKB:A0A6Q8PF08 PMID:32814053; 12 more
- EPM2A: enables, IPI with STBD1 PMID:24837458; IPI with NFU1 PMID:12915448; IPI with PPP1R3C PMID:14532330; IPI with NHLRC1 PMID:15930137; 11 more
- TCF3: enables, IPI with UniProtKB:P41136 PMID:10652346; IPI with UniProtKB:Q9JLR5 PMID:10652346; IPI with TWIST1 (occurs in nucleus) PMID:10749989; IPI with ASCL1 PMID:10903890; 40 more
- HOXC13: enables, IPI with ELF1 PMID:18692240; IPI with NFATC1 (occurs in chromatin) PMID:25609649
- PDHB: enables, IPI with PDHA1 (occurs in mitochondrion) PMID:12651851; IPI with DLAT PMID:18206651; IPI with PDHA1 PMID:19081061; IPI with PDHA1 (occurs in mitochondrion) PMID:29128334; 2 more
- RAP1GDS1: enables, IPI with RAC1 PMID:20936779; IPI with KRAS PMID:24415755; IPI with RAP1B PMID:24415755; IPI with MBIP PMID:25416956; 30 more
- GNB1: enables, IPI with GNAI2 PMID:16782902; IPI with NCF2 PMID:16782902; IPI with HTT PMID:17500595; IPI with GNG2 PMID:23739333; 24 more
- RRM2: enables, IPI with TP53 PMID:12615712; IPI with RRM1 PMID:17726094; IPI with RRM1 PMID:21336276; IPI with RRM1 PMID:22632967; 8 more
- ELAPOR1: enables, IPI with CIB1 PMID:32296183; IPI with HSPB1 PMID:32814053; IPI with NEFL PMID:32814053; IPI with GFAP PMID:32814053; 5 more
- IFT27 (intraflagellar transport 27): enables, IPI with IFT25 PMID:16189514; IPI with GOLGA2 PMID:25416956; IPI with IFT25 PMID:25416956; IPI with ARL6 PMID:25443296; 6 more
- CRABP1 (cellular retinoic acid binding protein 1): enables, IPI with UniProtKB:P27958-PRO_0000037576 PMID:15607035; IPI with TSPO PMID:28514442; IPI with NHERF1 PMID:32296183; IPI with TH PMID:32296183; 2 more
- MYOZ2: enables, IPI with LDB3 PMID:10427098; IPI with PPP3CA PMID:11114196; IPI with ACTN2 PMID:11842093; IPI with TCAP PMID:15582318; 43 more
- C3: enables, IPI with CR2 PMID:11387479; IPI with UniProtKB:P9WIP9 PMID:11705926; IPI with UniProtKB:P9WMK7 PMID:12438350; IPI with C5AR2 PMID:12540846; 29 more
- QRFPR: enables, IPI with GJA8 PMID:32296183; IPI with NTM PMID:32296183; IPI with RAMP1 (occurs in plasma membrane) PMID:39083597; IPI with RAMP2 (occurs in plasma membrane) PMID:39083597; 1 more
- ITM2B: enables, IPI with APP PMID:16027166; IPI with SPPL2B PMID:17965014; IPI with SPPL2A PMID:17965014; IPI with BACE1 (occurs in Golgi apparatus; occurs in endoplasmic reticulum) PMID:23701002; 13 more
- AHSA2P: enables, IPI with MEOX2 PMID:25416956
- TRIM11: enables, IPI with MED15 PMID:16904669
- EXOSC5: enables, IPI with EXOSC1 PMID:11812149; IPI with EXOSC1 (occurs in exosome (RNase complex)) PMID:11812149; IPI with EXOSC8 (occurs in exosome (RNase complex)) PMID:12419256; IPI with EXOSC3 (occurs in exosome (RNase complex)) PMID:12419256; 97 more
- ODAPH: enables, IPI with MDFI PMID:25416956; IPI with LCN2 PMID:32296183; IPI with MDFI PMID:32296183; IPI with UBQLN2 PMID:32296183
- HGD: enables, IPI with TERF1 PMID:21044950; IPI with NTAQ1 PMID:32296183
- DBN1: enables, IPI with GRB2 PMID:12577067; IPI with CXCR4 (occurs in cell-cell contact zone) PMID:20215400; IPI with TINF2 PMID:21044950; IPI with UniProtKB:O35889 PMID:23750010; 9 more
- CREB1: enables, IPI with UniProtKB:P03259-2 PMID:10722738; IPI with CRTC1 PMID:14506290; IPI with TSSK4 PMID:15964553; IPI with VIM PMID:16169070; 28 more
- PTPN2: enables, IPI with STAT3 PMID:12359225; IPI with GHR PMID:12907755; IPI with TRAF2 PMID:15696169; IPI with TMED10 (occurs in perinuclear endoplasmic reticulum) PMID:16595549; 6 more
- SLC1A4: enables, IPI with GRID2IP PMID:36115835; IPI with MPDZ PMID:36115835; IPI with DLG4 PMID:36115835; IPI with APBA1 PMID:36115835; 16 more
- IL11RA (interleukin 11 receptor subunit alpha): enables, IPI with OLFM4 PMID:32296183
- PAX5: enables, IPI with KMT2A PMID:24735925; IPI with HGS PMID:32296183; IPI with HMGB3 PMID:32296183; IPI with BCAS2 PMID:32296183; 35 more
- UTP20: enables, IPI with PPP1R26 (occurs in nucleus) PMID:16053918; IPI with FBL PMID:17498821
- CD1D: enables, IPI with DLG1 PMID:30126976
- IQCJ-SCHIP1: enables, IPI with UniProtKB:O70511 PMID:25950943; IPI with UniProtKB:P62157 PMID:25950943; IPI with ANK2 PMID:25950943
- CHMP6: enables, IPI with VPS25 PMID:14505570; IPI with CHMP4B PMID:14505570; IPI with VPS36 PMID:14519844; IPI with CHMP4C PMID:14519844; 14 more
- JAML: enables, IPI with CXADR PMID:21982860; IPI with MAL PMID:32296183; IPI with CXADR PMID:32822567; IPI with CD320 PMID:35922511
- KRTAP4-4: enables, IPI with CYSRT1 PMID:32296183; IPI with LCE2B PMID:32296183; IPI with GLRX3 PMID:32296183; IPI with BAG4 PMID:32296183; 60 more
- ACOT1: enables, IPI with TFAP2A PMID:28514442; IPI with TFAP2A PMID:33961781
- UNG: enables, IPI with RPA2 PMID:10982866; IPI with RPS3 PMID:18973764; IPI with RPA2 PMID:24910198; IPI with PLD2 PMID:32814053; 17 more
- MYOM3 (myomesin 3): enables, IPI with GOLGA2 PMID:32296183; IPI with NMI PMID:32296183; IPI with FEM1A PMID:32296183; IPI with GORASP2 PMID:32296183
- PTCRA: enables, IPI with UniProtKB:Q8BHC7 PMID:22795130
- CD1A: enables, IPI with B2M PMID:12833155; IPI with B2M PMID:15723809
- RABEPK: enables, IPI with UniProtKB:Q9Z1T6 PMID:14530284
- UBE2D1: enables, IPI with RNF126 PMID:16189514; IPI with TRIM39 PMID:16189514; IPI with UniProtKB:Q9D9X6 PMID:16522193; IPI with XIAP PMID:17318174; 80 more
- VPS33A: enables, IPI with VIPAS39 PMID:19109425; IPI with VPS16 PMID:20190753; IPI with UVRAG PMID:20562859; IPI with VPS16 PMID:23901104; 23 more
- CBR4: enables, IPI with HSD17B8 PMID:19571038; IPI with HSD17B8 PMID:25203508; IPI with HSD17B8 PMID:28514442; IPI with ZXDC PMID:32296183; 2 more
- SLC5A3: enables, IPI with KCNQ1 PMID:24595108
- PNMA5: enables, IPI with TNPO2 PMID:25416956; IPI with VIM PMID:25416956; IPI with ZBTB25 PMID:25416956; IPI with CCNC PMID:25416956; 75 more
- TSHZ3: enables, IPI with APBB1 PMID:19343227; IPI with HDAC1 PMID:19343227; IPI with HDAC2 PMID:19343227; IPI with TRIM27 PMID:25416956; 33 more
- DOC2A (double C2 domain alpha): enables, IPI with UniProtKB:B2RUP2 PMID:18354201; IPI with UBASH3B PMID:24722188; IPI with UBASH3B PMID:28514442; IPI with UBASH3B PMID:32296183; 1 more
- ARL4A: enables, IPI with KPNA2 PMID:10980193; IPI with CYTH2 PMID:17398095; IPI with GOLGA2 PMID:25416956; IPI with CCDC57 PMID:25416956; 7 more
- KLHL22: enables, IPI with CUL3 PMID:17543862; IPI with CUL3 PMID:21145461; IPI with HSP90AB1 PMID:22939624; IPI with PLK1 PMID:23455478; 16 more
- PHLDB3: enables, IPI with TPM3 PMID:32296183; IPI with CHTOP PMID:32296183
- ANKRD17: enables, IPI with PCNA PMID:19150984; IPI with CDK2 PMID:19150984; IPI with MCM3 PMID:19150984; IPI with MCM5 PMID:19150984; 6 more
- PYGO2: enables, IPI with BCL9 PMID:17113272; IPI with BCL9 PMID:21399610; IPI with BCL9 PMID:24981860; IPI with SORCS3 PMID:32296183
- CREBRF: enables, IPI with CREB3 PMID:18391022; IPI with CREBL2 PMID:32296183; IPI with NAA10 PMID:32296183; IPI with GRB7 PMID:32296183; 3 more
- GRN: enables, IPI with SLPI PMID:12526812; IPI with HOXA1 PMID:16189514; IPI with FAM131C PMID:16189514; IPI with CACNA1A PMID:21078624; 329 more
- KLHL8: enables, IPI with CUL3 PMID:21145461; IPI with CUL3 PMID:30190310; IPI with SULT2B1 PMID:32296183; IPI with PNMT PMID:32296183; 10 more
- ATF4: enables, IPI with BTRC PMID:11238952; IPI with TRIB3 PMID:12743605; IPI with DISC1 PMID:12812986; IPI with POLR2C PMID:12860379; 100 more
- WDR1 (WD repeat domain 1): enables, IPI with ACTB (occurs in nucleus) PMID:30021884; IPI with ACTB (occurs in nucleus) PMID:35271311
- SYNGAP1: enables, IPI with H1-4 (occurs in nucleus) PMID:30021884; IPI with NCK2 PMID:32296183; IPI with TLX3 PMID:32296183; IPI with HSF2BP PMID:32296183; 27 more
- LIPT1: enables, IPI with LAMP2 PMID:32814053; IPI with PRKCA PMID:32814053; IPI with CASP6 PMID:32814053; IPI with YWHAG PMID:32814053; 4 more
- CCL2: enables, IPI with UniProtKB:Q2F862 PMID:26095031; IPI with TNFAIP6 PMID:27044744; IPI with PF4 PMID:28381538; IPI with CCL5 PMID:28381538; 3 more
- SYAP1: enables, IPI with POT1 PMID:21044950; IPI with AKT1 PMID:23300339; IPI with PIN1 PMID:28514442; IPI with TNFRSF10C PMID:32296183; 8 more
- ANKRD55: enables, IPI with UniProtKB:A0A087WZT3 PMID:32296183; IPI with HGS PMID:32296183; IPI with FRS3 PMID:32296183; IPI with NCK2 PMID:32296183; 18 more
- SETDB2: enables, IPI with ARL14EP PMID:25416956; IPI with ARL14EP PMID:28514442; IPI with ARL14EP PMID:31515488; IPI with ARL14EP PMID:32296183; 1 more
- PIGT: enables, IPI with GPAA1 PMID:11483512; IPI with PIGK PMID:11483512; IPI with PIGS PMID:11483512; IPI with PIGK PMID:12802054; 10 more
- DCN: enables, IPI with CCN4 PMID:11598131; IPI with FN1 PMID:1747115; IPI with BMP1 PMID:20026052; IPI with FAM20B PMID:25331875; 1 more
- PEX5: enables, IPI with PRDX5 PMID:10514471; IPI with PEX12 PMID:10562279; IPI with PEX14 PMID:10562279; IPI with PEX12 PMID:10837480; 39 more
- PEG3: enables, IPI with USP7 PMID:16713569
- RBM11: enables, IPI with GABPB1 PMID:25416956; IPI with SNRPC PMID:25416956; IPI with ZNF774 PMID:25416956; IPI with QKI PMID:25416956; 32 more
- ARPC5L: enables, IPI with ARPC4 (occurs in nucleus) PMID:16169070; IPI with GADD45G PMID:21988832; IPI with ARPC4 (occurs in nucleus) PMID:24981860; IPI with ARPC4 (occurs in nucleus) PMID:26655834; 5 more
- NBAS: enables, IPI with USE1 PMID:29929043
- SHCBP1: enables, IPI with PRKCB PMID:25852190; IPI with PRKCB PMID:32707033
- SLC25A20: enables, IPI with LAMP2 PMID:32814053
- GGN: enables, IPI with KRT40 PMID:25416956; IPI with CYSRT1 PMID:32296183; IPI with WWP2 PMID:32296183; IPI with NCK2 PMID:32296183; 12 more
- SAE1: enables, IPI with UBA2 PMID:10187858; IPI with UBA2 PMID:15660128; IPI with UBA2 PMID:16189514; IPI with UBA2 PMID:20164921; 11 more
- LMNTD2: enables, IPI with CYSRT1 PMID:32296183; IPI with KHDRBS3 PMID:32296183; IPI with RBMY1A1 PMID:32296183; IPI with NOTCH2NLC PMID:32296183; 16 more
- BIN3 (bridging integrator 3): enables, IPI with DNMBP PMID:18654987; IPI with POLR1C PMID:32296183; IPI with TXLNA PMID:32296183; IPI with TRIM69 PMID:32296183; 9 more
- PLEKHG2: enables, IPI with UniProtKB:B2R8Y4 PMID:25416956; IPI with PIN1 PMID:32296183
- ALG11: enables, IPI with GLA PMID:33961781
- TSLIG3A: enables, IPI with RTRAF PMID:24608264; IPI with RTRAF PMID:25416956; IPI with TSLIG3B PMID:28040436; IPI with DDX1 PMID:28040436; 5 more
- NSG1 (neuronal vesicle trafficking associated 1): enables, IPI with KASH5 PMID:25416956; IPI with BSCL2 PMID:25416956; IPI with FAM171A1 PMID:30312582; IPI with BSCL2 PMID:32296183; 30 more
- HMGXB4: enables, IPI with PIAS2 PMID:32296183; IPI with AKAP17A PMID:32296183; IPI with NKAPD1 PMID:32296183; IPI with UBE2I PMID:32296183; 10 more
- ATF1: enables, IPI with UniProtKB:P03259-2 PMID:10722738; IPI with UniProtKB:P0C746 PMID:20102225; IPI with CREB1 (occurs in chromatin) PMID:20102225; IPI with NFIL3 PMID:20102225; 9 more
- C3orf38: enables, IPI with BAG4 PMID:28514442; IPI with BAG4 PMID:32296183
- RNF39 (ring finger protein 39): enables, IPI with GOLGA6L9 PMID:32296183; IPI with AP1B1 PMID:32296183; IPI with RABEP1 PMID:32296183; IPI with RINT1 PMID:32296183; 3 more
- SLC1A5: enables, IPI with ERVH48-1 PMID:23492904; IPI with RNF5 PMID:25759021; IPI with PTPN3 PMID:27880917; IPI with UniProtKB:A5PKU2 PMID:32296183; 23 more
- DUS3L: enables, IPI with OPTN PMID:32814053
- NCOR1: enables, IPI with SKI (occurs in nucleus) PMID:10049357; IPI with HDAC3 PMID:11013263; IPI with TRIM28 PMID:11013263; IPI with HEY2 PMID:11486045; 33 more
- TIMM13: enables, IPI with TIMM8A PMID:11956200; IPI with USHBP1 PMID:32296183; IPI with TIMM8A PMID:33961781
- NSUN2: enables, IPI with UBE3A PMID:33961781
- LAT: enables, IPI with PLCG1 PMID:10811803; IPI with PIK3R1 PMID:10811803; IPI with GRB2 PMID:10811803; IPI with VAV1 PMID:12186560; 75 more
- STRN4: enables, IPI with JUN PMID:20195357; IPI with DR1 PMID:32814053; IPI with GTF3C3 PMID:32814053
- RAB10: enables, IPI with OPTN PMID:25416956; IPI with RAB39A (occurs in nucleus) PMID:26824392; IPI with LRRK2 PMID:26824392; IPI with TBC1D21 PMID:28067790; 6 more
- BBIP1 (BBSome interacting protein 1): enables, IPI with BBS4 (occurs in centriolar satellite; occurs in cilium) PMID:19081074; IPI with HDAC6 PMID:19081074; IPI with BBS4 (occurs in centriolar satellite; occurs in cilium) PMID:22500027; IPI with BBS4 (occurs in centriolar satellite; occurs in cilium) PMID:29039417
- TFAP2C: enables, IPI with CITED2 PMID:11694877; IPI with UBE2I PMID:12072434; IPI with CITED2 PMID:12586840; IPI with KCTD1 PMID:19115315; 2 more
- RNASE11: enables, IPI with OTX2 PMID:32296183
- LHFPL1: enables, IPI with LAT PMID:32296183; IPI with SEC22B PMID:32296183; IPI with IGFBP5 PMID:32296183; IPI with PLP2 PMID:32296183; 1 more
- C19orf38: enables, IPI with KRTAP1-1 PMID:32296183
- SLC14A1: enables, IPI with STRIT1 PMID:32296183; IPI with MIP PMID:32296183; IPI with TMEM97 PMID:32296183; IPI with RTP2 PMID:32296183; 5 more
- AFM (afamin): enables, IPI with UniProtKB:P27467 PMID:26902720; IPI with WNT3 PMID:26902720
- REL: enables, IPI with RELA PMID:10498867; IPI with NFKBIE PMID:14743216; IPI with NFKBIA PMID:14743216; IPI with NFKB2 PMID:14743216; 372 more
- EFNA4: enables, IPI with EPHA10 PMID:15777695; IPI with EPHA4 PMID:19836338; IPI with EPHA4 PMID:19875447; IPI with UniProtKB:A5PKU2 PMID:32296183; 2 more
- MRPL38: enables, IPI with PRMT6 PMID:23455924; IPI with GADD45GIP1 PMID:25278503; IPI with RPL13 (occurs in nucleus) PMID:28514442; IPI with PRMT6 PMID:28514442; 23 more
- GRB10 (growth factor receptor bound protein 10): enables, IPI with UniProtKB:P46935 PMID:15060076; IPI with YWHAE PMID:15722337; IPI with GIGYF2 PMID:20670374; IPI with GIGYF1, EGFR, AKT1, GIGYF2 PMID:20878056; 39 more
- IMPA2: enables, IPI with IMPA1 PMID:25416956; IPI with UBA3 PMID:25416956; IPI with IMPA1 PMID:32296183; IPI with SLC44A3 PMID:32296183; 2 more
- PDIA4: enables, IPI with MATN3 PMID:16287128; IPI with UniProtKB:Q76353 PMID:22190034; IPI with PPIB (occurs in nucleus) PMID:22665516; IPI with PPIB PMID:22665516; 8 more
- KIF13A: enables, IPI with AP1G1 PMID:19841138; IPI with TYRP1 PMID:19841138; IPI with ZFYVE26 PMID:20208530; IPI with DNAAF6 PMID:25416956; 2 more
- ZNF175: enables, IPI with PSTPIP1 PMID:25416956; IPI with ALAS1 PMID:25416956; IPI with ZNF250 PMID:25416956; IPI with KRTAP10-7 PMID:25416956; 3 more
- KRTAP13-4: enables, IPI with FCHO1 PMID:32296183; IPI with CYSRT1 PMID:32296183; IPI with BAG4 PMID:32296183; IPI with NOTCH2NLC PMID:32296183; 4 more
- ZFP41: enables, IPI with MFAP1 PMID:32296183; IPI with KRTAP10-7 PMID:32296183; IPI with ZNF485 PMID:32296183; IPI with ZFP91 PMID:32296183; 4 more
- EIF1: enables, IPI with EIF5 PMID:22813744; IPI with EIF3A PMID:23623729; IPI with EIF3C PMID:23623729; IPI with EIF4G1 PMID:29987188; 1 more
- OGDHL: enables, IPI with STAT3 PMID:21988832; IPI with CDK4 PMID:32296183
- ATP5MC2: enables, IPI with DNAJC30 PMID:30318146
- SRSF4: enables, IPI with SRSF6 PMID:16189514; IPI with TRA2B PMID:22365833; IPI with RNPS1 PMID:22365833; IPI with SRRM2 PMID:22365833; 9 more
- LRAT: enables, IPI with BLCAP PMID:32296183; IPI with HSD17B13 PMID:32296183; IPI with TMX2 PMID:32296183
- GTF2E1: enables, IPI with GTF2E2 PMID:16547462; IPI with GTF2H1 PMID:18160537; IPI with GTF2H1 PMID:18354501; IPI with GTF2E2 PMID:28514442; 8 more
- CXCR4: enables, IPI with ARRB2 PMID:10644702; IPI with MYH9 PMID:12421915; IPI with MYH9 (occurs in cell leading edge) PMID:12421915; IPI with CCR5 (occurs in cell surface) PMID:15660419; 21 more
- CNDP1: enables, IPI with CNDP2 PMID:33961781
- ACTR5: enables, IPI with ACTR8 PMID:16230350; IPI with ACTR8 PMID:18163988; IPI with INO80 (occurs in chromatin) PMID:19014934; IPI with DDB1 PMID:20855601; 10 more
- CDC50A: enables, IPI with ATP8B1 (occurs in plasma membrane) PMID:19731236; IPI with ATP8B1 (occurs in plasma membrane) PMID:20947505; IPI with ATP8B2 (occurs in plasma membrane) PMID:20947505; IPI with ATP8B4 (occurs in plasma membrane) PMID:20947505; 36 more
- PKD1: enables, IPI with PKD2 PMID:10097141; IPI with UniProtKB:P46561 PMID:15563610; IPI with PKD2 PMID:19556541; IPI with PKD2 PMID:20168298; 6 more
- UBE2L6: enables, IPI with RNF14 PMID:10085091; IPI with UniProtKB:Q8CJB9 PMID:12121982; IPI with RNF144B PMID:16427630; IPI with RNF19B PMID:16709802; 23 more
- MC5R: enables, IPI with MRAP PMID:19329486; IPI with MRAP2 PMID:19329486
- ACSL5: enables, IPI with EBAG9 PMID:32296183; IPI with PEX12 PMID:32296183; IPI with SLC16A7 PMID:32296183; IPI with AQP6 PMID:32296183; 7 more
- TYW3: enables, IPI with DDIT4L PMID:32296183; IPI with PICK1 PMID:32296183
- RFPL4A: enables, IPI with KCNRG PMID:32296183
- SIL1: enables, IPI with HSPA5 PMID:12356756; IPI with HSPA5 PMID:24473200; IPI with UBQLN1 PMID:25416956; IPI with HSPA5 PMID:28514442; 3 more
- CCR10: enables, IPI with S100A10 PMID:26941067; IPI with ARPC3 PMID:32296183
- TES: enables, IPI with ENAH PMID:21278383; IPI with ACTL7A PMID:21278383; IPI with SPRED1 PMID:32814053
- SLC12A4: enables, IPI with CYSRT1 PMID:32296183; IPI with KRTAP12-2 PMID:32296183; IPI with KRTAP19-2 PMID:32296183; IPI with MB21D2 PMID:32296183; 5 more
- TRIM13: enables, IPI with VCP PMID:17314412; IPI with AKT1 PMID:21333377; IPI with MDM2 PMID:21333377; IPI with SQSTM1 PMID:22178386
- INAVA: enables, IPI with RIPK2, YWHAQ, IRAK1, NOD2 PMID:28436939; IPI with CYTH1 PMID:28514442; IPI with CYTH1 PMID:29420262; IPI with CYTH1, CYTH2, FBXW11, BTRC PMID:29420262; 9 more
- INPP4B: enables, IPI with PYCARD PMID:24407287
- WDR20: enables, IPI with USP12 PMID:19615732; IPI with USP46 PMID:19615732; IPI with USP12 PMID:20147737; IPI with USP46 PMID:20147737; 10 more
- SUOX: enables, IPI with NUP62 PMID:25910212; IPI with RIMOC1 PMID:32296183; IPI with GOLGA6L9 PMID:32296183; IPI with ERICH4 PMID:32296183; 78 more
- SIRAL2: enables, IPI with ATOX1 PMID:25416956; IPI with SDCBP PMID:25416956; IPI with GLRX3 PMID:25416956; IPI with WDR4 PMID:25416956; 16 more
- RAB38: enables, IPI with AP1G1 (occurs in membrane) PMID:22511774; IPI with HPS6 (occurs in membrane) PMID:22511774; IPI with AP3M1 (occurs in membrane) PMID:22511774; IPI with LRRK2 PMID:31552791; 8 more
- IFFO1: enables, IPI with XRCC4 PMID:16189514; IPI with LMNA PMID:31548606; IPI with XRCC4 PMID:31548606; IPI with XRCC4 PMID:33961781; 1 more
- GUCY1A1 (guanylate cyclase 1 soluble subunit alpha 1): enables, IPI with GUCY1B1 PMID:23505436; IPI with GUCY1B1 PMID:31514202; IPI with GUCY1B1 PMID:33961781
- TSKS: enables, IPI with TSSK2 PMID:15044604; IPI with TPM3 PMID:32296183; IPI with KRT27 PMID:32296183; IPI with TSSK2 PMID:32296183; 1 more
- CELF4: enables, IPI with PCBP3 PMID:32296183; IPI with PRR20D PMID:32296183; IPI with TIAL1 PMID:32296183; IPI with RBPMS2 PMID:32296183
- SRP72: enables, IPI with SRP68 PMID:16672232; IPI with UniProtKB:P19712-PRO_0000038050 PMID:24965446; IPI with SULT2B1 PMID:32296183; IPI with SRP68 PMID:33961781; 1 more
- THAP1: enables, IPI with PHF1 PMID:16189514; IPI with U2AF2 PMID:16189514; IPI with NUP62 PMID:16189514; IPI with AP2B1 PMID:16189514; 136 more
- AGPAT5: enables, IPI with UBQLN1 PMID:25416956; IPI with CYB561A3 PMID:32296183; IPI with CREB3L1 PMID:32296183; IPI with SCN3B PMID:32296183; 2 more
- IFT54: enables, IPI with TRAF3 (occurs in cytoskeleton) PMID:10791955; IPI with DISC1 PMID:12812986; IPI with IL13RA1 PMID:12935900; IPI with DISC1 PMID:17043677; 6 more
- LRR1: enables, IPI with TRIP13 PMID:25416956; IPI with MTUS2 PMID:25416956; IPI with PNMA2 PMID:25416956; IPI with PFKFB4 PMID:32296183
- SLC25A12: enables, IPI with SLC25A13 (occurs in mitochondrion) PMID:28514442; IPI with MAVS PMID:31767682; IPI with SLC25A13 (occurs in mitochondrion) PMID:33961781; IPI with SLC25A13 (occurs in mitochondrion) PMID:40355756
- B3GAT3 (beta-1,3-glucuronyltransferase 3): enables, IPI with PXYLP1 PMID:24425863; IPI with POMK PMID:32707033
- BAIAP2L1: enables, IPI with UniProtKB:P0DJ88 PMID:21098279; IPI with EPS8 PMID:21098279; IPI with UniProtKB:P0DJ88 PMID:22921828; IPI with EPS8 PMID:22921828; 8 more
- AMIGO1: enables, IPI with UPK2 PMID:32296183; IPI with C2CD2L PMID:32296183; IPI with TM4SF5 PMID:32296183; IPI with CLDN11 PMID:32296183; 34 more
- TCF25: enables, IPI with SAT1 PMID:16189514; IPI with MAGEA11 PMID:16189514; IPI with SAT1 PMID:19060904; IPI with SAT1 PMID:21516116; 20 more
- SLITRK2: enables, IPI with NTRK2 PMID:35840571
- AMHR2: enables, IPI with BMPR1B PMID:10854429; IPI with BMPR1B PMID:11549681; IPI with AMH PMID:20861221; IPI with HSP90AB1 PMID:22939624; 8 more
- ZNF70: enables, IPI with ZFP64 PMID:27353377
- OAZ1: enables, IPI with AZIN2 PMID:17900240; IPI with AGTR1 PMID:28298427; IPI with FAM171A1 PMID:30312582
- MYADM: enables, IPI with ARF6 PMID:28514442; IPI with CFTR PMID:31324722; IPI with CD79A PMID:32296183; IPI with MUC1 PMID:32296183; 11 more
- MCCC2: enables, IPI with MCCC1 PMID:17360195; IPI with MCCC1 PMID:27499296; IPI with MCCC1 PMID:33961781; IPI with CFTR PMID:35156780; 2 more
- FARSB: enables, IPI with FARSA PMID:20223217; IPI with FARSA PMID:28514442; IPI with FARSA PMID:32296183; IPI with HTT PMID:32814053; 3 more
- BAD: enables, IPI with AVEN PMID:10949025; IPI with YWHAZ PMID:11526496; IPI with BCL2L1 PMID:15131699; IPI with BCL2 PMID:15694340; 77 more
- DIP2A: enables, IPI with UniProtKB:Q62356 PMID:20054002; IPI with TGFB1 PMID:20860622; IPI with FST PMID:20860622; IPI with FSTL1 PMID:20860622; 16 more
- ANK1: enables, IPI with UniProtKB:Q5VST9-3 (occurs in stress fiber) PMID:12527750; IPI with RHAG PMID:12719424; IPI with RHAG PMID:16580865; IPI with UniProtKB:Q5VST9-3 (occurs in stress fiber) PMID:16962094; 10 more
- NEDD4: enables, IPI with SCNN1A PMID:10642508; IPI with SCNN1B PMID:10642508; IPI with SCNN1G PMID:10642508; IPI with SCNN1A PMID:11359767; 80 more
- RNF151: enables, IPI with PRPF3 PMID:32296183; IPI with FGF12 PMID:32296183; IPI with UniProtKB:Q4G0R1 PMID:32296183; IPI with CT45A1 PMID:32296183; 11 more
- PDLIM1: enables, IPI with ACTN4 PMID:10753915; IPI with ACTN1 PMID:10753915; IPI with ACTN2 PMID:10861853; IPI with ACTN1 PMID:11110697; 18 more
- CPNE8: enables, IPI with SORBS3 PMID:32296183; IPI with NECAB1 PMID:32296183; IPI with S100B PMID:32814053; IPI with SYK PMID:32814053; 1 more
- CDC7: enables, IPI with DBF4B PMID:12065429; IPI with DBF4B PMID:15668232; IPI with DBF4 PMID:16899510; IPI with MCMBP PMID:22540012; 32 more
